Organism: Homo sapiens
Source: SynGO

Annotated genes (1):
- ATP2B2 (ATPase plasma membrane Ca2+ transporting 2): PMID 7929331 (nonneuron, optical, overexpression)

Synaptic term: ATPase-coupled calcium ion transmembrane transporter activity involved in regulation of postsynaptic cytosolic calcium levels
GO term: GO:1905059
